# acetoacetyl-CoA reductase activity

Organism: Homo sapiens
Source: Gene Ontology annotations
Aspect: molecular function
Evidence codes: IEA electronic annotation

Catalysis of the reaction: (R)-3-hydroxyacyl-CoA + NADP+ = 3-oxoacyl-CoA + NADPH + H+.

Genes annotated directly (1):
- HSD17B12 (hydroxysteroid 17-beta dehydrogenase 12): enables, IEA

Identifier: GO:0018454
Parent terms: is a oxidoreductase activity, acting on the CH-OH group of donors, NAD or NADP as acceptor
